GOBP_SOMATIC_STEM_CELL_DIVISION
Homo sapiens, MSigDB 2026.2.Hs, GO biological process

somatic stem cell division

Exact source: GO:0048103

Members (7):
CDKN2A, FUT9, LBH, MIR145, POFUT3, TGFB2, ZFP36L2
